Organism: Homo sapiens
Source: miEAA, miRWalk Organs mature

microRNAs (3):
- hsa-miR-155-5p
- hsa-miR-223-3p
- hsa-miR-92a-3p

microRNA set: Myeloid Cells
